Rho GDP-dissociation inhibitor activity
Schizosaccharomyces pombe, Gene Ontology annotations

Prevents the dissociation of GDP from the small GTPase Rho, thereby preventing GTP from binding.

Identifier: GO:0005094
Parent terms: is a GDP-dissociation inhibitor activity
Aspect: molecular function
Evidence codes: EXP inferred from experiment; IBA biological aspect of ancestor; IEA electronic annotation

Genes annotated directly (2):
- pxl1 (paxillin-like protein Pxl1): enables, EXP (has input rho1; part of mitotic actomyosin contractile ring assembly) PMID:18256290
- rdi1 (Rho GDP dissociation inhibitor Rdi1): enables, IEA; IBA
